CNTNAP3B
Homo sapiens, Enrichr library BioPlex 2017

Set type: proteins that physically interact with the named protein or belong to its complex
Resource: http://bioplex.hms.harvard.edu/

Genes (15):
CCL22, CD1B, CD1E, GAA, KLRA1P, MMP26, MPPE1, PCDH20, PLAUR, PON2, SHBG, SMPD1, TMED6, TMEM25, TMPRSS11B
